# Cavernous Hemangioma of Brain

Organism: Homo sapiens
Source: DisGeNET, all sources
Class: Anatomical Abnormality

Score 0.3 or more (3):
- KRIT1 (KRIT1 ankyrin repeat containing)
- CCM2 (CCM2 scaffold protein)
- PDCD10 (programmed cell death 10)

Score below 0.1, mostly text-mined (124):
- CALM1 (calmodulin 1)
- CALM2 (calmodulin 2)
- CALM3 (calmodulin 3)
- CAMKMT (calmodulin-lysine N-methyltransferase)
- SMARCE1 (SWI/SNF related BAF chromatin remodeling complex subunit E1)
- IL6 (interleukin 6)
- MAP3K3 (mitogen-activated protein kinase kinase kinase 3)
- PECAM1 (platelet and endothelial cell adhesion molecule 1)
- MAPK3 (mitogen-activated protein kinase 3)
- RAP1A (RAP1A, member of RAS oncogene family)
- KLF4 (KLF transcription factor 4)
- DLL4 (delta like canonical Notch ligand 4)
- ELN (elastin)
- ENG (endoglin)
- FLT1 (fms related receptor tyrosine kinase 1)
- MSH2 (mutS homolog 2)
- NF2 (NF2, moesin-ezrin-radixin like (MERLIN) tumor suppressor)
- SERPINI1 (serpin family I member 1)
- TP53 (tumor protein p53)
- VEGFA (vascular endothelial growth factor A)
- ITGB1BP1 (integrin subunit beta 1 binding protein 1)
- KLF2 (KLF transcription factor 2)
- RABGEF1 (RAB guanine nucleotide exchange factor 1)
- TERF2IP (TERF2 interacting protein)
- HEG1 (heart development protein with EGF like domains 1)
- OCLN (occludin)
- AOC1 (amine oxidase copper containing 1)
- ACVRL1 (activin A receptor like type 1)
- ALX3 (ALX homeobox 3)
- ANGPT2 (angiopoietin 2)
- KLK3 (kallikrein related peptidase 3)
- STS (steroid sulfatase)
- CD14 (CD14 molecule)
- CD58 (CD58 molecule)
- CDC42 (cell division cycle 42)
- CEACAM5 (CEA cell adhesion molecule 5)
- CHI3L1 (chitinase 3 like 1)
- COL4A2 (collagen type IV alpha 2 chain)
- CTNNB1 (catenin beta 1)
- CYP2B6 (cytochrome P450 family 2 subfamily B member 6)
- ACE (angiotensin I converting enzyme)
- EMP1 (epithelial membrane protein 1)
- CTTN (cortactin)
- EPHB2 (EPH receptor B2)
- EPHB4 (EPH receptor B4)
- EPO (erythropoietin)
- F3 (coagulation factor III, tissue factor)
- FGFR1 (fibroblast growth factor receptor 1)
- GABPA (GA binding protein transcription factor subunit alpha)
- GFAP (glial fibrillary acidic protein)
- GJA1 (gap junction protein alpha 1)
- GLI3 (GLI family zinc finger 3)
- GLO1 (glyoxalase I)
- HGF (hepatocyte growth factor)
- HP (haptoglobin)
- HSF1 (heat shock transcription factor 1)
- ICAM1 (intercellular adhesion molecule 1)
- ITGAM (integrin subunit alpha M)
- LCN2 (lipocalin 2)
- MMP1 (matrix metallopeptidase 1)
- MMP3 (matrix metallopeptidase 3)
- MT-CO2 (mitochondrially encoded cytochrome c oxidase II)
- MUC2 (mucin 2, oligomeric mucus/gel-forming)
- NCAM1 (neural cell adhesion molecule 1)
- NFE2L2 (NFE2 like bZIP transcription factor 2)
- OSM (oncostatin M)
- PGF (placental growth factor)
- PKD1 (polycystin 1, transient receptor potential channel interacting)
- PLAG1 (PLAG1 zinc finger)
- PON1 (paraoxonase 1)
- POU3F3 (POU class 3 homeobox 3)
- PPARD (peroxisome proliferator activated receptor delta)
- PPARG (peroxisome proliferator activated receptor gamma)
- PRKCA (protein kinase C alpha)
- PRKCB (protein kinase C beta)
- MAPK1 (mitogen-activated protein kinase 1)
- MAPK7 (mitogen-activated protein kinase 7)
- MAP2K5 (mitogen-activated protein kinase kinase 5)
- PROS1 (protein S)
- PTEN (phosphatase and tensin homolog)
- PTGS2 (prostaglandin-endoperoxide synthase 2)
- RAP1B (RAP1B, member of RAS oncogene family)
- RLN1 (relaxin 1)
- RLN2 (relaxin 2)
- ROCK1 (Rho associated coiled-coil containing protein kinase 1)
- RXRA (retinoid X receptor alpha)
- S100A10 (S100 calcium binding protein A10)
- S100A11 (S100 calcium binding protein A11)
- SLC2A1 (solute carrier family 2 member 1)
- STAT3 (signal transducer and activator of transcription 3)
- TEK (TEK receptor tyrosine kinase)
- THBS1 (thrombospondin 1)
- TLR4 (toll like receptor 4)
- CLDN5 (claudin 5)
- TNF (tumor necrosis factor)
- TNFAIP6 (TNF alpha induced protein 6)
- CRISP2 (cysteine rich secretory protein 2)
- TSC2 (TSC complex subunit 2)
- VIM (vimentin)
- ULK1 (unc-51 like autophagy activating kinase 1)
- NPEPPS (aminopeptidase puromycin sensitive)
- GLMN (glomulin)
- PART1 (prostate androgen-regulated transcript 1)
- B3GAT1 (beta-1,3-glucuronyltransferase 1)
- DBNL (drebrin like)
- PYCARD (PYD and CARD domain containing)
- PSAT1 (phosphoserine aminotransferase 1)
- EXOSC3 (exosome component 3)
- KRT20 (keratin 20)
- SPZ1 (spermatogenic leucine zipper 1)
- PRRT2 (proline rich transmembrane protein 2)
- RLN3 (relaxin 3)
- ZPLD1 (zona pellucida like domain containing 1)
- LBX2-AS1 (LBX2 antisense RNA 1)
- PRSS55 (serine protease 55)
- LIAT1 (ligand of ATE1)
- MIR21 (microRNA 21)
- MIR95 (microRNA 95)
- SNORD113-3 (small nucleolar RNA, C/D box 113-3)
- SNORD114-22 (small nucleolar RNA, C/D box 114-22)
- SNORD115-32 (small nucleolar RNA, C/D box 115-32)
- PELATON (plaque enriched lncRNA in atherosclerotic and inflammatory bowel macrophage regulation)
- RN7SL263P (RNA, 7SL, cytoplasmic 263, pseudogene)
- MTCO2P12 (MT-CO2 pseudogene 12)

UMLS: C2919945
